Organism: Mus musculus (genes given as human orthologs)
Source: Harmonizome dataset MPO Gene-Phenotype Associations
Set type: phenotype
Association: gene-phenotype associations from phenotyping studies of knockout mice
Measurement: association by various assays depending on phenotype

Genes (7):
- THBD (thrombomodulin)
- DAZAP1 (DAZ associated protein 1)
- EPCAM (epithelial cell adhesion molecule)
- MAD2L2 (mitotic arrest deficient 2 like 2)
- KMT2E (lysine methyltransferase 2E (inactive))
- CUL4B (cullin 4B)
- KMT2B (lysine methyltransferase 2B)

Gene set: partial lethality during fetal growth through weaning
the appearance of lower than Mendelian ratios of organisms of a given genotype due to death of some, but not all of the organisms between the completion of organogenesis and weaning age (Mus: E14 to approximately 3 weeks of age) (Mammalian Phenotype Ontology, MP_0011112)
Link: http://www.informatics.jax.org/searches/Phat.cgi?id=MP:0011112
